# decreased prostate gland weight

Organism: Mus musculus
Source: Mouse Genome Informatics, Mammalian Phenotype annotations of single-gene genotypes

reduction in the average weight of the gland in males that secretes part of the seminiferous fluid

Genes whose perturbation gives this phenotype (4):
- Psap (prosaposin): Psap<tm1Suz>/Psap<tm1Suz> PMID:11105903
- Ube3a (ubiquitin protein ligase E3A): Ube3a<tm1Alb>/Ube3a<tm1Alb> PMID:11756548
- Kiss1r (KISS1 receptor): Kiss1r<tm1.1Lex>/Kiss1r<tm1.1Lex> PMID:22067321
- Ar (androgen receptor): Ar<tm3.1(AR)Ska>/Y PMID:21383160

Identifier: MP:0004962
Synonyms: reduced prostate weight
Parent terms: is a small prostate gland; is a abnormal prostate gland weight
